Transmembrane transport: potassium channel
Caenorhabditis elegans, WormCat

Genes (121):
- agns-1 (BTB domain-containing protein)
- B0281.4 (Cilia- and flagella-associated protein 299)
- B0281.5 (BTB domain-containing protein)
- B0281.6 (BTB domain-containing protein)
- bkip-1 (BK channel Interacting Protein)
- C17F4.8 (BTB domain-containing protein)
- C40A11.2 (BTB domain-containing protein)
- C40A11.3 (BTB domain-containing protein)
- C40A11.4 (BTB domain-containing protein)
- C40A11.6 (BTB domain-containing protein)
- C40A11.7 (BTB domain-containing protein)
- egl-2 (Potassium voltage-gated channel protein eag)
- egl-23 (Potassium channel domain-containing protein)
- egl-36 (Potassium voltage-gated channel protein egl-36)
- exp-2 (BTB domain-containing protein)
- F18A11.5 (BTB domain-containing protein)
- F22E5.11 (BTB domain-containing protein)
- F22E5.12 (BTB domain-containing protein)
- F22E5.6 (BTB domain-containing protein)
- F22E5.8 (BTB domain-containing protein)
- F32B4.5 (KCTD8/12/16 H1 domain-containing protein)
- F46G10.1 (BTB domain-containing protein)
- F47D12.3 (BTB/POZ domain-containing protein)
- F49H12.3 (Potassium channel tetramerization-type BTB domain-containing protein)
- F59F3.6 (Potassium channel tetramerization-type BTB domain-containing protein)
- inso-1 (BTB domain-containing protein)
- irk-1 (Inward rectifier potassium channel irk-1)
- irk-2 (Inward rectifier potassium channel irk-1)
- irk-3 (IRK_C domain-containing protein;Inward rectifier potassium channel C-terminal domain-containing protein)
- K02E7.4 (BTB domain-containing protein)
- K02F6.5 (BTB domain-containing protein)
- K02F6.8 (BTB domain-containing protein)
- kcc-2 (K+/Cl-Cotransporter)
- kcnl-1 (Calmodulin-binding domain-containing protein)
- kcnl-2 (Calmodulin-binding domain-containing protein)
- kcnl-3 (Small conductance calcium-activated potassium channel-like protein 3)
- kcnl-4 (Calmodulin-binding domain-containing protein)
- kqt-1 (Potassium voltage-gated channel subfamily KQT member 5)
- kqt-2 (Ion transport domain-containing protein)
- kqt-3 (Potassium voltage-gated channel subfamily KQT member 1)
- kvs-1 (BTB domain-containing protein)
- kvs-2 (BTB domain-containing protein)
- kvs-3 (BTB domain-containing protein)
- kvs-4 (BTB domain-containing protein;putative voltage-gated potassium channel subunit kvs-4)
- kvs-5 (BTB domain-containing protein)
- mec-14 (NADP-dependent oxidoreductase domain-containing protein)
- ncs-4 (EF-hand domain-containing protein)
- ncs-5 (EF-hand domain-containing protein)
- ncs-6 (EF-hand domain-containing protein)
- ncs-7 (EF-hand domain-containing protein)
- sdz-35 (BTB domain-containing protein)
- shk-1 (Potassium voltage-gated channel protein shk-1)
- shl-1 (BTB domain-containing protein)
- shw-1 (BTB domain-containing protein)
- shw-3 (BTB domain-containing protein)
- slo-1 (BK channel;Calcium-activated potassium channel slo-1)
- slo-2 (RCK N-terminal domain-containing protein)
- sup-9 (Two pore potassium channel protein sup-9)
- T05E12.3 (BTB domain-containing protein)
- T08G3.13 (BTB domain-containing protein)
- T23B12.6 (BTB domain-containing protein)
- T23G5.3 (uncharacterized protein)
- trpa-2 (Ion_trans domain-containing protein)
- twk-1 (Potassium channel domain-containing protein)
- twk-10 (Potassium channel domain-containing protein)
- twk-11 (Potassium channel domain-containing protein)
- twk-12 (TWiK family of potassium channels protein 12)
- twk-13 (Potassium channel domain-containing protein)
- twk-14 (Potassium channel domain-containing protein)
- twk-16 (Potassium channel domain-containing protein)
- twk-17 (Potassium channel domain-containing protein)
- twk-18 (TWiK family of potassium channels protein 18)
- twk-2 (Potassium channel domain-containing protein)
- twk-20 (Two pore potassium channel protein sup-9)
- twk-21 (Potassium channel domain-containing protein)
- twk-22 (Potassium channel domain-containing protein)
- twk-23 (Potassium channel domain-containing protein)
- twk-24 (Potassium channel domain-containing protein)
- twk-25 (Potassium channel domain-containing protein)
- twk-26 (Potassium channel domain-containing protein)
- twk-28 (Potassium channel domain-containing protein)
- twk-29 (Potassium channel domain-containing protein)
- twk-3 (Potassium channel domain-containing protein)
- twk-30 (Fibronectin type-III domain-containing protein)
- twk-31 (Potassium channel domain-containing protein)
- twk-32 (Fibronectin type-III domain-containing protein)
- twk-33 (Potassium channel domain-containing protein)
- twk-34 (Potassium channel domain-containing protein)
- twk-35 (Potassium channel domain-containing protein)
- twk-36 (Potassium channel domain-containing protein)
- twk-37 (Potassium channel domain-containing protein)
- twk-39 (Potassium channel domain-containing protein)
- twk-4 (Potassium channel domain-containing protein)
- twk-40 (Potassium channel domain-containing protein)
- twk-42 (Potassium channel domain-containing protein)
- twk-43 (Potassium channel domain-containing protein)
- twk-44 (Potassium channel domain-containing protein)
- twk-45 (Potassium channel domain-containing protein)
- twk-46 (Two pore potassium channel protein sup-9)
- twk-47 (Potassium channel domain-containing protein)
- twk-48 (Potassium channel domain-containing protein)
- twk-49 (Potassium channel domain-containing protein)
- twk-5 (Potassium channel domain-containing protein)
- twk-6 (Potassium channel domain-containing protein)
- twk-7 (TWiK family of potassium channels protein 7)
- twk-8 (Potassium channel domain-containing protein)
- twk-9 (Potassium channel domain-containing protein;TWiK family of potassium channels protein 9)
- unc-103 (Cyclic nucleotide-binding domain-containing protein;Potassium voltage-gated channel unc-103)
- unc-58 (Potassium channel domain-containing protein;Uncoordinated protein 58)
- unc-93 (Putative potassium channel regulatory protein unc-93)
- VM106R.1 (BTB domain-containing protein)
- ZC239.13 (BTB domain-containing protein;Potassium channel tetramerization-type BTB domain-containing protein)
- ZC239.14 (BTB domain-containing protein)
- ZC239.15 (BTB domain-containing protein)
- ZC239.16 (BTB domain-containing protein)
- ZC239.17 (Potassium channel tetramerization-type BTB domain-containing protein)
- ZC239.2 (pseudo)
- ZC239.3 (BTB domain-containing protein)
- ZC239.4 (BTB domain-containing protein)
- ZC239.5 (BTB domain-containing protein)
- ZC239.6 (BTB domain-containing protein)
